# cellular response to potassium ion

Organism: Homo sapiens
Source: Harmonizome dataset GO Biological Process Annotations 2023
Set type: biological process
Association: gene-biological process associations from curated gene annotations
Measurement: association by literature curation

Any process that results in a change in state or activity of a cell (in terms of movement, secretion, enzyme production, gene expression, etc.) as a result of a potassium ion stimulus. (Gene Ontology, GO_0035865)

Genes (8):
- CACNA1H (calcium voltage-gated channel subunit alpha1 H)
- CRHBP (corticotropin releasing hormone binding protein)
- CYP11B1 (cytochrome P450 family 11 subfamily B member 1)
- CYP11B2 (cytochrome P450 family 11 subfamily B member 2)
- DLG2 (discs large MAGUK scaffold protein 2)
- DLG4 (discs large MAGUK scaffold protein 4)
- NEK7 (NIMA related kinase 7)
- SLC12A2 (solute carrier family 12 member 2)

Link: http://amigo.geneontology.org/amigo/term/GO_0035865
